Organism: Mus musculus
Source: MSigDB 2026.2.Mm, Mammalian Phenotype Ontology

Members (389):
Abcg8 Abl1 Ackr3 Acsl3 Adgrg3 Aff1 Agtpbp1 Aicda Aire Akap13 Akap9 Apex2 Apoe Arhgap17 Arhgap45 Arhgdib Arhgef1 Arhgef6 Arid3a Arid4a Arpc1b Asah1 Asxl1 Atm Atp11c
B3gnt5 Bach2 Bad Batf Bcl10 Bcl11a Bcl2 Bcl3 Bcl6 Birc3 Blnk Bmal1 Bmi1 Bst1 Btk Card11 Cbfa2t3 Cbfb Ccdc171 Ccl21a Ccnd3 Ccr6 Cd19 Cd209b Cd22
Cd24a Cd274 Cd4 Cd40 Cd5 Cd59a Cd6 Cd72 Cd74 Cd79a Cd79b Cd81 Cd84 Cdh17 Cds2 Chrnb2 Chst1 Clta Cog6 Col10a1 Col7a1 Coro1a Cr2 Crbn Crebbp
Crlf2 Csf1 Cttnbp2 Cux1 Cxcl12 Cxcr2 Cxcr4 Cycs Cyld Dapp1 Dck Dclre1c Diaph1 Dkc1 Dlk1 Dll1 Dnajc11 Dock10 Dock11 Dock2 Dock8 Dph6 Dsg3 Dtx1 Duoxa2
Ebf1 Eef1a2 Elk4 Elmo1 Elmod1 Ep300 Eps15 Erg Esr1 Ets1 Ewsr1 F3 Fam110b Fam76b Fas Fasl Fcmr Fes Fgfr4 Fgl1 Fli1 Flt3 Flt3l Fnip1 Fos
Foxp1 Fubp1 Fus Fzd9 Galnt1 Galr2 Gcnt2 Gfi1 Gimap1 Gimap5 Git2 Gm5544 Gmds Gon4l Gpatch2 Gpr183 Gt(ROSA)26Sor H2ax Hax1 Hbs1l Hcls1 Hells Hprt1 Hspa9 Htra2
Icos Ifnb1 Ifng Ighd Ighg1 Ighg2c Ighm Igkc Iglc1 Igll1 Ikbkb Ikbkg Ikzf1 Ikzf3 Il21 Il2rb Il2rg Il5ra Il6st Il7 Il7r Inpp5d Irf2 Irf4 Irf8
Itfg2 Itga4 Itgal Itgb2 Itgb7 Itk Jak1 Jak3 Jchain Kat6a Kdelr1 Kit Kl Klhl14 Klhl6 Klrk1 Kmt2a Kmt2e Lbr Lig4 Lrrc8a Lta Ltb Ltbr Lyl1
Lyn Macroh2a1 Madcam1 Magt1 Malt1 Maml1 Map3k14 Marchf9 Mdm2 Mecom Mefv Mfap2 Mfng Mfsd2b Mgat5b Mgl2 Micu1 Mir148a Mir150 Mir155 Mir210 Mpzl2 Mras Ms4a1 Msh2
Msi2 Msn Mtor Mtss1 Myb Mybl1 Myo1g Mysm1 Mzb1 Nbn Nckap1l Nedd4 Nedd9 Nfkb1 Nfkb2 Nfkbia Nfkbib Nfkbid Niban3 Nkx2-3 Nlrp1a Notch2 Npy1r Nr3c1 Nup98
Ociad1 Parl Parp1 Parp14 Parvb Pax5 Paxx Pbx1 Pdcd1 Pdia6 Pepd Pfdn1 Pgm3 Pik3ap1 Pik3cd Pik3r1 Plcd1 Plcg2 Plcl2 Pld4 Pnp Pole3 Pole4 Polg Polm
Pou1f1 Pou2af1 Pou2f2 Ppp1r18 Prdm1 Prkcb Prkch Prkcz Prkdc Psmb10 Ptpn2 Ptpn22 Ptpn6 Ptprc Rac2 Rad50 Rag1 Rag2 Rasa3 Rasgrp1 Rasgrp3 Rassf2 Rel Rela Relb
Rgs1 Rgs13 Rhof Ric1 Rnf8 Rorc Rpl22 Rragc Rras Rras2 Runx1 Runx2 S1pr1 Sash3 Scmh1 Sema4d Serpini2 Sesn1 Sfn Sgpl1 Sh2b3 Sh2d1a Sh2d3c Sh3bp2 Sharpin
Shcbp1 Siglec1 Siglecg Sik3 Slc1a5 Slc33a1 Smarcal1 Snrnp40 Socs1 Son Sox4 Spi1 Spns2 Sppl2a St6gal1 Stat1 Sting1 Stk4 Syk Sytl1 Tarm1 Tcf12 Tcf3 Tcirg1 Tet2
Tg Themis Tle4 Tlr4 Tlr7 Tlr8 Tmem127 Tnf Tnfrsf11a Tnfrsf13c Tnfrsf17 Tnfsf11 Tnfsf13b Tnfsf15 Tnip1 Tox2 Traf2 Traf3 Traf6 Trib2 Trp53bp1 Tshr Twsg1 Unc93b1 Vav1
Vav2 Vpreb1a Was Wbp1l Wipf1 Xrcc5 Xrcc6 Zbtb1 Zbtb7a Zc3h12c Zeb1 Zfp335 Zfp574 Zfyve16

Gene set: MP_DECREASED_B_CELL_NUMBER
fewer than normal number of cells that are formed in the bone marrow, migrate to the peripheral lymphatic system, and mature into plasma cells or memory cells; these cells are involved in humoral immunity
Exact source: MP:0005017
